# EPHB1 (EPH receptor B1)

Organism: Homo sapiens
Source: KEA3, STRING library
Content: functional partners from STRING

Associated proteins (1569):
A1BG-AS1, ABCD2, ABI1, ABI2, ABI3, ABL1, ABL2, ABLIM1, ABLIM2, ACP1, ACSL1, ACSL3, ACSL4, ACSL6, ACTL6B, ADAM10, ADAM17, ADAM19, ADAM33, ADCY1, ADCY8, ADCYAP1R1, AFDN, AFF2, AFP,
AGO1, AGRN, AGT, AGTR1, AIF1, AJUBA, AKT1, ALAS1, ALAS2, ALB, ALDH1L1, ALG1, ALG11, ALG1L1P, ALG1L2, ALG2, ALX3, AMH, ANGPT1, ANK1, ANK2, ANK3, ANKAR, ANKDD1A, ANKDD1B,
ANKEF1, ANKHD1, ANKLE1, ANKRD17, ANKRD24, ANKRD28, ANKRD44, ANKRD53, ANKRD6, ANKRD60, ANKRD61, ANKRD65, ANKS1B, AP2A1, AP2A2, AP2B1, AP2M1, AP2S1, AP3B1, AP3B2, APC, APC2, APH1A, APH1B, APOA1,
APOA4, APP, APRG1, AR, ARF1, ARF3, ARF4, ARF5, ARF6, ARHGAP1, ARHGEF15, ARHGEF16, ARHGEF2, ARHGEF26, ARHGEF28, ARHGEF7, ARL1, ARL10, ARL11, ARL13B, ARL14, ARL15, ARL16, ARL17A, ARL17B,
ARL3, ARL4A, ARL4C, ARL4D, ARL5A, ARL5B, ARL5C, ARL6, ARL8A, ARL8B, ARL9, ARMC8, ARVCF, ASB7, ASCL1, ASH1L, ASTN1, ATAD2B, ATCAY, ATF6, ATF6B, ATM, ATN1, ATOH7, ATP13A2,
ATP13A3, ATP13A4, ATP13A5, ATP2A1, ATP2A2, ATP2B1, ATP2B2, ATP2B3, ATP2B4, ATXN2, ATXN2L, AXIN1, AXIN2, AZI2, BAIAP2L1, BARHL2, BAZ1A, BCAN, BCAR1, BCL11B, BDNF, BHLHE22, BIN3, BIRC6, BLK,
BMP10, BMP15, BMP2, BMP3, BMP4, BMP5, BMP6, BMP7, BMP8A, BMP8B, BPTF, BRAF, BRD7, BRD9, BRF1, BRSK1, BRSK2, BUB1B-PAK6, C8B, CA10, CABP1, CACNA1A, CACNA1B, CACNA1E, CACNB4,
CADM1, CADM2, CADM4, CALB1, CALB2, CALM1, CALN1, CAMK1D, CAMK2A, CAMK2B, CAMK2D, CAMK2G, CARD11, CARMIL1, CASK, CASKIN1, CASKIN2, CASP3, CBL, CBLB, CBLC, CBLN1, CCL2, CCND1, CD109,
CD34, CD4, CD44, CDC34, CDC42, CDH1, CDH11, CDH17, CDH2, CDH20, CDH4, CDH6, CDH7, CDK1, CDK12, CDK13, CDK19, CDK5R1, CDK8, CDKN2A, CDV3, CELF3, CELSR3, CENPE, CERS1,
CETN3, CFL1, CFL2, CGGBP1, CHD1L, CHEK1, CHKA, CHKB, CHL1, CHN1, CHN2, CHP1, CHRNA4, CHRNB1, CHRNB2, CHRNE, CLDN1, CLEC11A, CLEC2L, CLIP3, CLIP4, CLSTN1, CLSTN2, CLSTN3, CLTA,
CLTB, CLTC, CLTCL1, CLVS2, CNKSR1, CNKSR2, CNTN1, CNTN2, CNTN3, CNTN4, CNTN5, CNTN6, CNTNAP1, CNTNAP4, CNTNAP5, COBL, COPS7A, CPEB1, CPEB2, CPLANE2, CPN2, CPNE4, CPSF4L, CRB1, CRB2,
CREB1, CREB5, CREBBP, CRK, CRKL, CRLF3, CRMP1, CSF1, CSF1R, CSNK1G1, CSNK1G2, CSNK1G3, CSNK2B, CTDNEP1, CTDSPL, CTNNA1, CTNNA2, CTNNA3, CTNNB1, CTNND1, CTNND2, CTTNBP2, CUL2, CXCL12, CXCR4,
CYTIP, DAAM1, DAAM2, DAB1, DAB2, DAG1, DBX1, DBX2, DCC, DCLK1, DCLK2, DCN, DCX, DDR1, DDR2, DERL1, DERL2, DERL3, DHH, DIP2A, DIP2B, DIP2C, DIRAS1, DIRAS2, DIRAS3,
DISP3, DKK3, DLG1, DLG2, DLG3, DLG4, DLG5, DLL1, DLL4, DLX2, DMC1, DNAJC27, DNAJC6, DNER, DNM1, DNM3, DNMT3B, DOCK4, DOK1, DOK2, DOK3, DOK4, DOK5, DOK6, DOK7,
DPY19L1, DPY30, DPYSL2, DSCAM, DSCAML1, DSTN, DUSP1, DUSP15, DUSP2, DUSP26, DUSP29, DUSP4, DUSP6, DUSP8, DUSP9, DVL1, DVL2, DVL3, DYRK1A, DYRK1B, DYRK2, EDN1, EFNA1, EFNA2, EFNA3,
EFNA4, EFNA5, EFNB1, EFNB2, EFNB3, EGF, EGFL6, EGFLAM, EGFR, EGR1, EIF2AK3, EIF4E, EIF4ENIF1, EIF4G1, EIF4G2, EIF4G3, ELAVL1, ELAVL3, ELAVL4, ELF1, ELF2, ELF4, EMX1, ENAH, ENO2,
EP300, EPB41L4A, EPHA1, EPHA10, EPHA2, EPHA3, EPHA4, EPHA5, EPHA6, EPHA7, EPHA8, EPHB2, EPHB3, EPHB4, EPHB6, EPO, EPS15, EPS15L1, ERAS, ERBB2, ERBB3, ERBB4, ERC2, ERLEC1, ESPNL,
ESR1, ETNK1, ETNK2, ETV1, ETV6, EVL, EXOC7, EYA4, EYS, EZH2, F13A1, FABP3, FABP7, FAM174C, FARSB, FAT1, FAT3, FBXO2, FEZF1, FEZF2, FGD5, FGF1, FGF11, FGF12, FGF19,
FGF2, FGF21, FGF22, FGF3, FGF4, FGF6, FGF8, FGFR1, FGFR2, FGFR3, FGFR4, FGR, FHDC1, FIGN, FKBP10, FKBP11, FKBP14, FKBP15, FKBP1A, FKBP1B, FKBP1C, FKBP2, FKBP3, FKBP4, FKBP5,
FKBP6, FKBP7, FKBP8, FKBP9, FLRT1, FLT1, FLT4, FMN1, FMN2, FMNL1, FMR1, FN1, FOS, FOXD1, FOXD2, FOXG1, FOXJ1, FOXP1, FRAT1, FRAT2, FRK, FRMD4B, FRMPD2, FRS2, FRS3,
FRZB, FXR1, FXR2, FYN, FZD1, FZD3, GABBR1, GABBR2, GAD1, GAD2, GAK, GAP43, GAPDH, GAS7, GATA2, GATA3, GATA4, GCN1, GDF1, GDF10, GDF11, GDF15, GDF2, GDF3, GDF5,
GDF6, GDF7, GDF9, GDNF, GEM, GFAP, GIGYF1, GIGYF2, GIT1, GJA1, GJB6, GLI1, GLI2, GLI3, GLIS2, GNA12, GNA13, GNAI2, GNAO1, GNAZ, GOPC, GORASP1, GPM6A, GPN2, GPR139,
GPR149, GPR158, GRAP, GRAP2, GRAPL, GRB10, GRB14, GRB2, GRB7, GRIA1, GRIA2, GRID1, GRID2, GRID2IP, GRIK1, GRIK2, GRIK3, GRIK4, GRIN1, GRIN2A, GRIN2B, GRIN3A, GRIP1, GRIP2, GRM1,
GRM3, GRM4, GRM5, GRM7, GRM8, GSX2, GYS1, GYS2, H2AZ1, H2AZ2, H2BC1, H3-3A, H3-3B, H3-5, H3-7, HACE1, HCK, HECTD1, HELZ2, HES6, HGF, HGS, HMGB1, HMGB2, HNF4A,
HNF4G, HPCA, HPCAL4, HRAS, HSP90AA1, HSP90AB1, HSP90B1, HSPBP1, HSPG2, HUNK, HUWE1, ICAM1, ICAM5, IGDCC3, IGF1, IGF1R, IGF2, IGHV3-11, IGHV3-15, IGHV3-43D, IGHV4-38-2, IGLL5, IGLON5, IGSF9B, IHH,
IL10, IL13, IL16, IL31RA, IL6, ILK, ILKAP, INF2, INHA, INHBA, INHBB, INHBC, INHBE, INPP5B, INPP5D, INPP5E, INPP5J, INPP5K, INPPL1, INS, INS-IGF2, INSRR, IPCEF1, IPMK, IQSEC1,
IQSEC3, IRS1, IRS2, IRS4, ISL1, ISL2, ISLR2, ITCH, ITGA9, ITGB4, ITPKB, ITSN1, ITSN2, JAG1, JAG2, JMJD6, JPH4, JUN, KALRN, KAT5, KCNAB3, KCNIP1, KCNIP2, KCNIP3, KCNIP4,
KCNJ9, KCNMA1, KCNN3, KDM6A, KDM6B, KDR, KIAA1614, KIDINS220, KIF11, KIF16B, KIF18A, KIF18B, KIF1A, KIF1B, KIF1C, KIF21B, KIF26A, KIF26B, KIF3A, KIF3C, KIF5A, KIF5B, KIF5C, KIF6, KIFC2,
KIT, KLHL6, KLRG2, KRAS, KY, KYNU, LAMP5, LCK, LDB1, LDB2, LEF1, LEFTY1, LEFTY2, LGI2, LGI3, LGR5, LGR6, LHX1, LHX2, LHX3, LINGO1, LMX1A, LNX1, LNX2, LONRF2,
LOX, LPP, LPXN, LRBA, LRCH4, LRFN1, LRFN2, LRFN5, LRGUK, LRIG1, LRIT1, LRIT3, LRP8, LRRC3B, LRRC4, LRRC4B, LRRC4C, LRRC55, LRRC58, LRRC7, LRRN1, LRRN3, LRRTM1, LRRTM2, LRRTM3,
LRRTM4, LRTM2, LSM6, LY6H, LYN, LYVE1, MAG, MAGI2, MAGI3, MANEA, MANEAL, MAP1B, MAP2K1, MAP2K2, MAP2K5, MAP3K15, MAP3K5, MAP3K6, MAP3K7, MAP4K4, MAP7D1, MAPK1, MAPK10, MAPK11, MAPK12,
MAPK13, MAPK14, MAPK15, MAPK3, MAPK4, MAPK6, MAPK7, MAPK8, MAPRE3, MAPT, MBP, MED12, MED12L, MEGF10, MELK, MET, MIB1, MIB2, MME, MMP1, MMP15, MMP17, MMP2, MMP20, MMP27,
MMP3, MMP9, MOCS3, MOSPD1, MOSPD3, MPDZ, MPP2, MPP3, MRAS, MRPL16, MST1R, MSTN, MTA1, MTA2, MTA3, MTOR, MUSK, MYC, MYD88, MYF5, MYF6, MYL12A, MYOD1, MYOG, MYSM1,
NALCN, NAP1L2, NAP1L3, NAP1L5, NAPB, NBEA, NBEAL2, NCAM1, NCAN, NCK1, NCK2, NCKAP1, NCKAP1L, NCSTN, NDRG3, NELL1, NELL2, NEO1, NES, NEUROD1, NEUROD2, NEUROD6, NEUROG2, NF1, NFASC,
NGEF, NGF, NGFR, NHERF1, NHERF2, NHERF4, NIM1K, NKAIN2, NKIRAS1, NKX2-1, NLGN1, NLGN2, NLGN3, NLGN4X, NLRC3, NME8, NMRK2, NNMT, NODAL, NOG, NOS1, NOS2, NOS3, NOTCH1, NOTCH2,
NOTCH2NLA, NOTCH3, NPAS1, NR2C2, NR2E1, NR2F1, NR4A1, NR4A2, NR4A3, NRARP, NRAS, NRCAM, NRG1, NRP1, NRP2, NRXN1, NRXN2, NRXN3, NTF3, NTF4, NTM, NTN1, NTN3, NTNG1, NTNG2,
NTRK2, NTRK3, NUMB, NUMBL, NWD2, OCRL, OGT, OLIG2, OMG, OPCML, OPHN1, OS9, PAG1, PAIP1, PAK1, PAK2, PAK3, PAK4, PAK5, PALS2, PARD3, PARD3B, PARD6A, PARD6B, PARD6G,
PARL, PARP1, PARP2, PARP3, PASK, PATJ, PAX2, PAX3, PAX6, PAX7, PBRM1, PCDH11X, PCDH12, PCDH19, PCDH8, PCDHA11, PCED1B, PDE11A, PDGFRA, PDGFRB, PDLIM1, PDLIM3, PDLIM4, PDP1, PDP2,
PDPK1, PDZD11, PDZD2, PDZD4, PDZD7, PDZK1, PDZRN3, PDZRN4, PECAM1, PERP, PHLPP2, PICK1, PIDD1, PIGA, PIK3C2G, PIK3C3, PIK3CA, PIK3CG, PIK3R1, PIM1, PIM2, PIM3, PIP4K2A, PITRM1, PJA1,
PKHD1L1, PKLR, PKM, PKP1, PKP2, PKP3, PKP4, PLCB1, PLCB2, PLCB3, PLCB4, PLCD1, PLCD3, PLCD4, PLCE1, PLCG1, PLCG2, PLCH1, PLCH2, PLCL1, PLCL2, PLCXD3, PLCZ1, PLEC, PLK5,
PLXNA1, PLXNA2, PLXNA3, PLXNA4, PLXNB1, PLXNB2, PLXNB3, PLXNC1, PLXND1, PNMA8B, POU3F1, POU3F4, PP2D1, PPEF1, PPEF2, PPM1A, PPM1B, PPM1D, PPM1E, PPM1F, PPM1G, PPM1K, PPM1L, PPM1N, PPP1CA,
PPP1CB, PPP1CC, PPP1R16B, PPP2CA, PPP2CB, PPP2R2B, PPP2R3A, PPP2R5A, PPP2R5B, PPP2R5C, PPP2R5D, PPP2R5E, PPP3CA, PPP3CB, PPP3CC, PPP4C, PPP4R1, PPP5C, PPP5D1P, PPP6C, PPTC7, PRICKLE2, PRICKLE4, PRKAA1, PRKAA2,
PRKCB, PRKCG, PROM1, PROX1, PRRT3, PSD, PSD2, PSD3, PSEN1, PSEN2, PSENEN, PTCH1, PTCH2, PTEN, PTF1A, PTGER4, PTGS2, PTK2, PTK2B, PTN, PTPN1, PTPN11, PTPN12, PTPN13, PTPN14,
PTPN18, PTPN2, PTPN20, PTPN21, PTPN22, PTPN23, PTPN3, PTPN4, PTPN5, PTPN6, PTPN7, PTPN9, PTPRA, PTPRB, PTPRC, PTPRD, PTPRE, PTPRF, PTPRG, PTPRH, PTPRJ, PTPRK, PTPRM, PTPRN, PTPRN2,
PTPRO, PTPRQ, PTPRR, PTPRS, PTPRT, PTPRU, PTPRZ1, PVALB, PXN, RAB11A, RAB11B, RAB12, RAB14, RAB25, RAB2A, RAB2B, RAB39A, RAB39B, RAB42, RAB4A, RAB4B, RAB6B, RAB7A, RAB9A, RAB9B,
RABGEF1, RABL2A, RABL2B, RAC1, RAC2, RAC3, RAD21, RAD21L1, RAD51, RAD51B, RAD51C, RAD51D, RALA, RALB, RALGPS1, RAN, RAP1A, RAP1B, RAP2A, RAP2B, RAP2C, RAPGEF5, RASA1, RASD1, RASD2,
RASGRF1, RASL10A, RASL10B, RASL11A, RASL11B, RASL12, RBFOX1, RBFOX3, RBM15, RBM15B, RBPJ, RBPJL, RBPMS, REC8, RELN, REM1, REM2, REN, RERE, RERG, RERGL, RESP18, RET, RGMA, RGS1,
RGS10, RGS11, RGS12, RGS13, RGS14, RGS16, RGS17, RGS18, RGS19, RGS2, RGS20, RGS21, RGS3, RGS4, RGS5, RGS6, RGS7, RGS8, RGS9, RHBDL1, RHBDL2, RHBDL3, RHEB, RHEBL1, RHO,
RHOA, RHOB, RHOBTB1, RHOBTB2, RHOBTB3, RHOC, RHOD, RHOF, RHOG, RHOH, RHOJ, RHOQ, RHOT1, RHOT2, RHOU, RHOV, RIN1, RIT1, RIT2, RNASEL, RND1, RND2, RND3, RNF112, RNF122,
RNF17, RNF183, ROBO1, ROBO2, ROBO3, ROBO4, RORA, RORB, RPL10, RPL10L, RPL15, RPS27A, RPS3, RPS6KB1, RPS6KB2, RRAD, RRAS, RRAS2, RTL3, RTN1, RTN4, RTN4R, RTN4RL1, RUNDC1, RYK,
SAMD5, SAMSN1, SASH1, SASH3, SCN2A, SCN3A, SCN8A, SCYL1, SDC2, SDC4, SDCBP, SDK2, SEMA3A, SEMA3B, SEMA3C, SEMA3D, SEMA3E, SEMA3F, SEMA3G, SEMA4A, SEMA4B, SEMA4C, SEMA4D, SEMA4F, SEMA4G,
SEMA5A, SEMA5B, SEMA6A, SEMA6B, SEMA6C, SEMA6D, SEMA7A, SETBP1, SFN, SGK3, SH2D1A, SH2D1B, SH3PXD2A, SH3PXD2B, SHANK1, SHANK2, SHC1, SHC2, SHC3, SHC4, SHH, SIL1, SIX3, SIX6, SKP1,
SLC11A1, SLC11A2, SLC17A6, SLC17A7, SLC1A2, SLC35B1, SLC9A9, SLF1, SLIT1, SLIT2, SLIT3, SLITRK5, SMAD2, SMAD3, SMAD4, SMARCD1, SMARCD2, SMARCD3, SMARCE1, SNAI2, SNAP25, SNAP91, SNX24, SORBS1, SORCS3,
SOX14, SOX2, SOX9, SPDEF, SPEF2, SPEN, SPON1, SPRED1, SPRED2, SPRED3, SPSB4, SPTLC1, SRC, SRF, SRGAP1, ST6GAL1, STAM, STAM2, STAT1, STAT2, STAT3, STAT4, STAT5A, STAT5B, STAT6,
STK11, STK32A, STK32B, STK32C, STK40, STMN2, STMN3, STMN4, STX1B, STXBP5L, STYXL2, SVBP, SYN1, SYN2, SYNJ1, SYNJ2, SYNJ2BP, SYNPO2, SYNPR, SYP, SYT1, SYT11, SYT13, SYT2, SYT4,
TAB1, TAF1, TAF1L, TAF3, TAF5, TAF7, TAF7L, TAMALIN, TANC1, TBC1D16, TBKBP1, TBR1, TBX5, TCF7, TCF7L2, TDG, TEK, TENM1, TENM2, TENM3, TENM4, TGFB1, TGFB2, TGFB3, TIAM1,
TIAM2, TIE1, TJP1, TLR1, TLR10, TLR2, TLR4, TLR6, TLR9, TM4SF1, TMEM108, TMEM140, TMEM47, TMTC1, TMTC2, TMTC4, TNF, TNFAIP1, TNFSF11, TNK2, TNKS, TNKS2, TNRC6C, TNS1, TNS2,
TNS3, TNS4, TOPAZ1, TOPBP1, TP53, TP53RK, TPPP2, TPTE, TPTE2, TRAF7, TRAP1, TRIB1, TRIB2, TRIB3, TRIL, TRIM23, TRIM42, TRIP6, TRRAP, TSC2, TSSK1B, TSSK2, TSSK3, TSSK4, TSSK6,
TTBK1, TTC13, TTC21A, TUBB4A, TUFT1, UAP1, UAP1L1, UBE2A, UBE2B, UBE2C, UBE2D1, UBE2D2, UBE2D3, UBE2D4, UBE2E1, UBE2E2, UBE2E3, UBE2G1, UBE2I, UBE2J1, UBE2K, UBE2L3, UBE2L6, UBE2N, UBE2O,
UBE2R2, UBE2S, UBE2T, UBE2U, UBE2W, UBE2Z, UBE3B, UBE3C, UBR5, UGP2, UNC13A, UNC13B, UNC13C, UNC5A, UNC5B, UNC5C, UNC5D, USH1C, USP32, VAMP1, VAMP2, VAPA, VAPB, VASP, VAV1,
VAV2, VAV3, VAX2, VCAM1, VEGFA, VEGFC, VLDLR, VPREB1, VPS35, VPS41, VPS45, VSNL1, WAS, WASL, WDR54, WDR64, WFDC1, WHRN, WNT1, WNT10A, WNT10B, WNT11, WNT16, WNT2, WNT2B,
WNT3, WNT3A, WNT4, WNT5A, WNT5B, WNT6, WNT7A, WNT7B, WNT8A, WNT8B, WNT9A, WNT9B, XPA, XPR1, XRCC3, YES1, YWHAB, YWHAE, YWHAG, YWHAH, YWHAQ, YWHAZ, ZBTB4, ZFHX2, ZFYVE1,
ZFYVE19, ZIC1, ZIC2, ZIC3, ZIC4, ZNF140, ZNF232, ZNF362, ZNF415, ZNF454, ZNF488, ZNF529, ZNF622, ZNF628, ZNF768, ZNF790, ZNF8, ZNF90, ZSCAN22
